protein N-linked glycosylation
Candida parapsilosis CDC317, Gene Ontology annotations

A protein glycosylation process in which a carbohydrate or carbohydrate derivative unit is added to a protein via the N4 atom of an asparagine residue.

Identifier: GO:0006487
Synonyms: protein amino acid N-linked glycosylation
Parent terms: is a glycoprotein biosynthetic process
Child terms with annotated genes: dolichol-linked oligosaccharide biosynthetic process (8); N-glycan processing (1)
Aspect: biological process
Evidence codes: IEA electronic annotation

Genes annotated directly: acts upstream of or within, IEA (5):
ALG6, CPAR2_100900.1, CPAR2_601090, GDA1, WBP1

Further genes annotated to more specific terms (7):
- ALG11 (alpha-1,2-mannosyltransferase)
- ALG5 (dolichyl-phosphate beta-glucosyltransferase)
- ALG7 (UDP-N-acetylglucosamine--dolichyl-phosphate N-acetylglucosaminephosphotransferase)
- CPAR2_202050 (glycolipid translocation protein)
- CWH41 (Cwh41p)
- DIE2 (dolichyl-P-Glc:Glc(2)Man(9)GlcNAc(2)-PP-dolichol alpha-1,2- glucosyltransferase)
- OCH1 (Och1p)
